microRNA: gga-miR-143
Species: Gallus gallus
Database: miRecords validated targets

Validated targets (14):
- CASP6 (caspase 6): PMID 20064147
- CASP8 (caspase 8): PMID 20064147
- KLF5 (Kruppel like factor 5): PMID 20064147
- LPIN1 (lipin 1): PMID 20064147
- MAP3K7 (mitogen-activated protein kinase kinase kinase 7): PMID 20064147
- METTL14 (methyltransferase like 14): PMID 20064147
- PCK2 (phosphoenolpyruvate carboxykinase 2, mitochondrial): PMID 20064147
- PDCD5 (programmed cell death 5): PMID 20064147
- PSTPIP1 (proline-serine-threonine phosphatase interacting protein 1): PMID 20064147
- PYCR1 (pyrroline-5-carboxylate reductase 1): PMID 20064147
- SLC2A2 (solute carrier family 2 member 2): PMID 20064147
- TARDBP (TAR DNA binding protein): PMID 20064147
- TNFSF10 (tumor necrosis factor superfamily member 10): PMID 20064147
- UBE2E3 (ubiquitin conjugating enzyme E2 E3): PMID 20064147
